Cancer stem cell, Undefined, B-Acute Lymphoblastic Leukemia
Homo sapiens, CellMarker 2.0

Papers: CD9 correlates with cancer stem cell potentials in human B-acute lymphoblastic leukemia cells. Biochemical and biophysical research communications 2009 (PMID 19254692)
Tissue: Undefined
Condition: B-Acute Lymphoblastic Leukemia

Marker genes (1):
- CD9 (CD9 molecule): experiment (PMID 19254692)
